GO term: meiotic cohesin complex
Species: Canis lupus familiaris
Database: Gene Ontology annotations
Description: A cohesin complex that mediates sister chromatid cohesion during meiosis; has a subunit composition distinct from that of the mitotic cohesin complex.
Identifier: GO:0030893
Parent terms: is a cohesin complex
Aspect: cellular component
Evidence codes: IBA biological aspect of ancestor; IEA electronic annotation

Genes annotated directly (2):
- STAG3 (STAG3 cohesin complex component): part of, IEA
- SMC3 (structural maintenance of chromosomes 3): part of, IEA

Genes annotated directly: part of, IBA; IEA (5):
- RAD21L1 (RAD21 cohesin complex component like 1)
- RAD21 (RAD21 cohesin complex component)
- SMC1A (structural maintenance of chromosomes 1A)
- SMC1B (structural maintenance of chromosomes 1B)
- REC8 (REC8 meiotic recombination protein)
